PC(18:0/18:2(9Z,12Z))
Homo sapiens, Harmonizome dataset HMDB Metabolites of Enzymes

Link: http://www.hmdb.ca/metabolites/HMDB08039
Set type: metabolite
Association: protein-metabolite associations by manual literature curation
Measurement: association by literature curation

Genes (77):
PLA2G2E, PLA2G10, PLA2G15, PITPNB, PLSCR5, PLD3, PLA2G2D, PLA2G4C, SGMS2, PLA2G6, PEBP4, PCTP, ATP10B, PLA2G5, PLSCR2, PLA2G2F, ATP9A, PCYT1B, PLA2G4F, ATP8B4, ATP8A1, PLA2G2C, MOGAT2, PNPLA6, PLSCR3,
ATP8A2, PCYT1A, PLD1, CEPT1, BDH1, ATP11B, PLA2G4E, ATP11C, ATP10A, SCGB1A1, PLA2G12A, LPCAT2, CHPT1, ATP8B2, PLCD3, PLA2G4A, LYPLA1, PLA2G12B, ABCB4, PLD4, PLD2, PITPNM2, PLD6, LRAT, PLA2G3,
PLSCR4, LPCAT3, APOA5, ATP11A, SGMS1, PITPNA, CHKA, PLTP, PEMT, LYPLA2, LCAT, PLA2G4B, PTDSS1, PITPNM3, PLSCR1, LPCAT1, PEBP1, PLA2G2A, ATP10D, CLC, PITPNM1, PLA2G1B, ARFGAP1, PLA2G4D, PLB1,
ATP8B1, ATP8B3
